Organism: Homo sapiens
Source: Enrichr library Orphanet Augmented 2021
Set type: genes associated with a disease
Resource: http://www.orphadata.org/

Genes (101):
- GPC6 (glypican 6)
- RASSF8 (Ras association domain family member 8)
- FAT4 (FAT atypical cadherin 4)
- COL3A1 (collagen type III alpha 1 chain)
- RUNX1T1 (RUNX1 partner transcriptional co-repressor 1)
- LIFR (LIF receptor subunit alpha)
- GFRA1 (GDNF family receptor alpha 1)
- ENPP1 (ectonucleotide pyrophosphatase/phosphodiesterase 1)
- NPY1R (neuropeptide Y receptor Y1)
- PCDHB5 (protocadherin beta 5)
- ASAP3 (ArfGAP with SH3 domain, ankyrin repeat and PH domain 3)
- PARVA (parvin alpha)
- ACADL (acyl-CoA dehydrogenase long chain)
- SH3D19 (SH3 domain containing 19)
- SLC7A2 (solute carrier family 7 member 2)
- LIMCH1 (LIM and calponin homology domains 1)
- YAP1 (Yes1 associated transcriptional regulator)
- NAALADL2 (N-acetylated alpha-linked acidic dipeptidase like 2)
- PARD3B (par-3 family cell polarity regulator beta)
- HMCN1 (hemicentin 1)
- TPM1 (tropomyosin 1)
- FIGN (fidgetin, microtubule severing factor)
- PPP1R3C (protein phosphatase 1 regulatory subunit 3C)
- CACNA2D1 (calcium voltage-gated channel auxiliary subunit alpha2delta 1)
- CXCL12 (C-X-C motif chemokine ligand 12)
- THSD4 (thrombospondin type 1 domain containing 4)
- MAGI1 (membrane associated guanylate kinase, WW and PDZ domain containing 1)
- CADPS2 (calcium dependent secretion activator 2)
- ZNF462 (zinc finger protein 462)
- DDAH1 (dimethylarginine dimethylaminohydrolase 1)
- TACC2 (transforming acidic coiled-coil containing protein 2)
- GUCY1A2 (guanylate cyclase 1 soluble subunit alpha 2)
- MPDZ (multiple PDZ domain crumbs cell polarity complex component)
- LTBP1 (latent transforming growth factor beta binding protein 1)
- AR (androgen receptor)
- WASF3 (WASP family member 3)
- ARHGEF26 (Rho guanine nucleotide exchange factor 26)
- COL5A2 (collagen type V alpha 2 chain)
- TMEM47 (transmembrane protein 47)
- UACA (uveal autoantigen with coiled-coil domains and ankyrin repeats)
- EML1 (EMAP like 1)
- PRKG1 (protein kinase cGMP-dependent 1)
- CGNL1 (cingulin like 1)
- SASH1 (SAM and SH3 domain containing 1)
- PPP2R3A (protein phosphatase 2 regulatory subunit B''alpha)
- NCAM2 (neural cell adhesion molecule 2)
- PBX1 (PBX homeobox 1)
- BOC (BOC cell adhesion associated, oncogene regulated)
- PRKD1 (protein kinase D1)
- EFS (embryonal Fyn-associated substrate)
- CAP2 (cyclase associated actin cytoskeleton regulatory protein 2)
- PRICKLE2 (prickle planar cell polarity protein 2)
- APBB2 (amyloid beta precursor protein binding family B member 2)
- DOCK1 (dedicator of cytokinesis 1)
- DSEL (dermatan sulfate epimerase like)
- RNF180 (ring finger protein 180)
- PTPN21 (protein tyrosine phosphatase non-receptor type 21)
- NOTCH3 (notch receptor 3)
- SCUBE2 (signal peptide, CUB domain and EGF like domain containing 2)
- PCDHB7 (protocadherin beta 7)
- MAP1B (microtubule associated protein 1B)
- PTGR1 (prostaglandin reductase 1)
- PDZRN3 (PDZ domain containing ring finger 3)
- TJP1 (tight junction protein 1)
- FSTL1 (follistatin like 1)
- ADGRL2 (adhesion G protein-coupled receptor L2)
- TNS2 (tensin 2)
- LAMB2 (laminin subunit beta 2)
- SHROOM2 (shroom family member 2)
- PCDHB3 (protocadherin beta 3)
- FBXL7 (F-box and leucine rich repeat protein 7)
- DIP2C (DIP2 acetate--CoA ligase C (putative))
- PABPC5 (poly(A) binding protein cytoplasmic 5)
- PLCB4 (phospholipase C beta 4)
- NFIB (nuclear factor I B)
- COL12A1 (collagen type XII alpha 1 chain)
- SLC2A10 (solute carrier family 2 member 10)
- GYG2 (glycogenin 2)
- SLC16A2 (solute carrier family 16 member 2)
- NCKAP5 (NCK associated protein 5)
- PCDHGA2 (protocadherin gamma subfamily A, 2)
- ENAH (ENAH actin regulator)
- MMP16 (matrix metallopeptidase 16)
- GLI3 (GLI family zinc finger 3)
- CALD1 (caldesmon 1)
- ACSS3 (acyl-CoA synthetase short chain family member 3)
- HSPB8 (heat shock protein family B (small) member 8)
- ANTXR1 (ANTXR cell adhesion molecule 1)
- PCDHB4 (protocadherin beta 4)
- IGFBP5 (insulin like growth factor binding protein 5)
- FERMT2 (FERM domain containing kindlin 2)
- PCDHB12 (protocadherin beta 12)
- GHR (growth hormone receptor)
- PCDHB15 (protocadherin beta 15)
- PGR (progesterone receptor)
- COL4A5 (collagen type IV alpha 5 chain)
- RNF150 (ring finger protein 150)
- PTPRG (protein tyrosine phosphatase receptor type G)
- ADCY6 (adenylate cyclase 6)
- PLPP3 (phospholipid phosphatase 3)
- FZD4 (frizzled class receptor 4)

Set: Complete androgen insensitivity syndrome ORPHA:99429
